Disease: hemarthrosis
Species: Mus musculus
Database: Rat Genome Database disease ontology annotations
Description: Bleeding into the joints. It may arise from trauma or spontaneously in patients with hemophilia.
Identifier: DOID:801
Synonyms: Hemarthroses
Parent terms: is a arthropathy; is a Hemorrhage
Child terms with annotated genes: Hemophilic Arthropathy (1)
Evidence codes: IDA direct assay; IEP expression pattern; ISO sequence orthology

Genes annotated directly (3):
- Ccl2 (C-C motif chemokine ligand 2): IEP PMID:19444976
- F8 (coagulation factor VIII): treatment, ISO PMID:31899798
- Il6 (interleukin 6): treatment, IDA PMID:23413986
